Organism: Homo sapiens
Source: PTMsigDB
Category: disease-associated sites curated by PhosphoSitePlus

Proteins with sites that go up (8):
- DPF3 (double PHD fingers 3): S348 up; PMID 26582913
- GJA1 (gap junction protein alpha 1): Y313 up; PMID 30448479
- MAPK1 (mitogen-activated protein kinase 1): T190 up; PMID 19060905
- MAPK14 (mitogen-activated protein kinase 14): K53-ac up; K152-ac up
- PPP2R5D (protein phosphatase 2 regulatory subunit B'delta): S573 up; PMID 29294329
- PRKD1 (protein kinase D1): S421 up; PMID 24643961
- Q71DI3: S10 up; K23-ac up; K9-ac up; K4-m2 up
- RPS6KB1 (ribosomal protein S6 kinase B1): T412 up; PMID 20190034

Proteins with sites that go down (2):
- SDC4 (syndecan 4): S179 down; PMID 22164265
- NOX4 (NADPH oxidase 4): Y566 down; PMID 27525436

Proteins with sites that go both ways (1):
- TTN (titin): S11878 up; S4010 down; S4099 down; S4185 down; PMID 23764881

Signature: hypertrophic cardiomyopathy
